# icosanoid transmembrane transporter activity

Organism: Canis lupus familiaris
Source: Gene Ontology annotations
Aspect: molecular function
Evidence codes: IEA electronic annotation

Enables the transfer of icosanoids from one side of a membrane to the other.

Genes annotated directly (1):
- ABCC3 (ATP binding cassette subfamily C member 3): enables, IEA

Further genes annotated to more specific terms (7):
SLCO3A1 SLCO4A1 SLCO2A1 SLC22A1 SLC22A2 SLC22A11 SLC22A6

Identifier: GO:0071714
Synonyms: eicosanoid transmembrane transporter activity
Parent terms: is a lipid transmembrane transporter activity
Child terms with annotated genes: prostaglandin transmembrane transporter activity (7)
